Bacteroides fragilis YCH46: curated Gene Ontology annotations
Source: UniProt-GOA
Evidence codes: ISS sequence or structural similarity; NAS non-traceable author statement

glyceraldehyde-3-phosphate dehydrogenase (NAD+) (phosphorylating) activity (molecular function, GO:0004365)
- gap (Glyceraldehyde-3-phosphate dehydrogenase): enables, ISS

phosphorelay sensor kinase activity (molecular function, GO:0000155)
- rprX (Sensor protein RprX): enables, NAS PMID:8469117

phosphorelay signal transduction system (biological process, GO:0000160)
- rprX: involved in, NAS PMID:8469117
- rprY (Transcriptional regulatory protein RprY): involved in, NAS PMID:8469117

membrane (cellular component, GO:0016020)
- rprX: located in, NAS PMID:8469117
